GO term: negative regulation of mitotic cell cycle phase transition
Species: Drosophila melanogaster
Database: Gene Ontology annotations
Description: Any process that stops, prevents or reduces the frequency, rate or extent of mitotic cell cycle phase transition.
Identifier: GO:1901991
Synonyms: down regulation of mitotic cell cycle phase transition; down-regulation of mitotic cell cycle phase transition; downregulation of mitotic cell cycle phase transition
Parent terms: is a negative regulation of mitotic cell cycle; is a negative regulation of cell cycle phase transition; is a regulation of mitotic cell cycle phase transition
Regulates: negatively regulates mitotic cell cycle phase transition
Child terms with annotated genes: negative regulation of G2/M transition of mitotic cell cycle (26); negative regulation of mitotic metaphase/anaphase transition (12); negative regulation of G1/S transition of mitotic cell cycle (15)
Aspect: biological process
Evidence codes: IEA electronic annotation; IMP mutant phenotype

Genes annotated directly (3):
- mad2 (mad2): involved in, IEA
- Mps1 (Monopolar spindle 1): involved in, IEA
- Rif1 (Rap1 interacting factor 1): involved in, IMP PMID:29746464

Further genes annotated to more specific terms (50):
brm, Bub3, Claspin, Mgtor, Bub1, Rbf, mre11, dap, Hus1-like, mei-41, Myt1, CG15602, mir-252, mus101, Wee1, nbs, Cdk1, Chro, Xpd, smo, Egfr, Sos, chif, CHES-1-like, CG5181,
Mad, Rad17, Dsor1, Spindly, Z600, mor, Rbf2, l(2)dtl, Mnn1, mus304, tefu, E2f2, B52, BubR1, CG43295, Zw10, Tctp, Mad1, Cdc7, grp, rod, CG11839, Zwilch, Aven, CycG
